Disease: amnestic disorder
Species: Mus musculus
Database: Rat Genome Database disease ontology annotations
Description: A cognitive disorder where the memory is disturbed or lost and involves the loss of memories previously established, loss of the ability to create new memories, or loss of the ability to learn new information.
Identifier: DOID:10914
Synonyms: amnesia; amnesia memory loss; amnesias; Amnestic State; amnestic syndrome; Global Amnesia
Parent terms: is a cognitive disorder; is a Memory Disorders
Child terms with annotated genes: retrograde amnesia (2); Alcohol Amnestic Disorder (2)
Evidence codes: IDA direct assay; IEP expression pattern; ISO sequence orthology

Genes annotated directly (26):
- Arc (activity regulated cytoskeletal-associated protein): treatment, IEP PMID:24012642
- Hrh3 (histamine receptor H3): ISO from CTD PMID:11125734; ISO PMID:17276409
- Trh (thyrotropin releasing hormone): ISO from CTD PMID:7562510
- Tac1 (tachykinin 1): ISO from CTD PMID:20600432
- Gnai3 (G protein subunit alpha i3): ISO from CTD PMID:11350863
- Grp (gastrin releasing peptide): ISO from CTD PMID:11564462
- Bdnf (brain derived neurotrophic factor): ISO PMID:31400468 | treatment, IEP PMID:25061594; IEP PMID:28716085
- Ngf (nerve growth factor): ISO from CTD PMID:16405025
- Cartpt (CART prepropeptide): treatment, ISO PMID:32198124
- Pdyn (prodynorphin): ISO from CTD PMID:7768285
- Csf2 (colony stimulating factor 2 (granulocyte-macrophage)): ISO from CTD PMID:8877002
- Gja1 (gap junction protein, alpha 1): ISO PMID:22665389
- Sigmar1 (sigma non-opioid intracellular receptor 1): ISO from CTD PMID:12028363
- Il2 (interleukin 2): ISO from CTD PMID:8241462
- Pomc (pro-opiomelanocortin-alpha): ISO from CTD PMID:2841920
- Avp (arginine vasopressin): ISO from CTD PMID:7562510
- Htr7 (5-hydroxytryptamine (serotonin) receptor 7): ISO PMID:18570192
- Il6 (interleukin 6): ISO from CTD PMID:9189931
- Gnai1 (G protein subunit alpha i1): ISO from CTD PMID:11350863
- Bche (butyrylcholinesterase): ISO PMID:21771623
- Drd3 (dopamine receptor D3): ISO PMID:15619116
- Prep (prolyl endopeptidase): ISO from CTD PMID:8691432
- Creb1 (cAMP responsive element binding protein 1): ISO PMID:31400468 | treatment, IDA PMID:28716085
- Ppargc1a (peroxisome proliferative activated receptor, gamma, coactivator 1 alpha): ISO PMID:32198124
- App (amyloid beta precursor protein): ISO from CTD PMID:12642396
- Il1a (interleukin 1 alpha): ISO from CTD PMID:8003924

Further genes annotated to more specific terms (1):
- Ptgs2 (prostaglandin-endoperoxide synthase 2)
